microRNA set: nuclear membrane reassembly (GO:0031468)
Species: Homo sapiens
Database: miEAA, GO Annotations indirect mature

microRNAs (485):
hsa-miR-6858-3p, hsa-miR-6079, hsa-miR-1270, hsa-miR-5681a, hsa-miR-3689a-3p, hsa-miR-6086, hsa-miR-6740-3p, hsa-miR-7158-5p, hsa-miR-19a-3p, hsa-miR-7152-5p, hsa-miR-6130, hsa-miR-6749-3p, hsa-miR-1296-3p, hsa-miR-373-5p, hsa-miR-3606-5p, hsa-miR-335-3p, hsa-miR-619-5p, hsa-miR-548p, hsa-miR-1273h-5p, hsa-miR-126-5p, hsa-miR-6734-5p, hsa-miR-6883-5p, hsa-miR-642a-5p, hsa-miR-940, hsa-miR-195-5p,
hsa-miR-661, hsa-miR-9500, hsa-miR-3160-3p, hsa-miR-4758-3p, hsa-miR-214-5p, hsa-miR-17-5p, hsa-let-7f-5p, hsa-miR-484, hsa-miR-4458, hsa-miR-888-5p, hsa-miR-219b-3p, hsa-miR-3183, hsa-miR-1233-3p, hsa-miR-520e-3p, hsa-miR-92a-3p, hsa-miR-4713-3p, hsa-miR-6500-3p, hsa-miR-32-3p, hsa-miR-548ah-3p, hsa-miR-4531, hsa-miR-7162-3p, hsa-miR-3920, hsa-miR-4254, hsa-miR-766-5p, hsa-miR-4663,
hsa-miR-34c-3p, hsa-miR-300, hsa-miR-506-3p, hsa-miR-4491, hsa-miR-3679-3p, hsa-miR-665, hsa-miR-4487, hsa-miR-203a-3p, hsa-miR-6892-3p, hsa-miR-520a-3p, hsa-miR-302f, hsa-miR-583, hsa-miR-132-3p, hsa-miR-6791-5p, hsa-miR-1304-3p, hsa-miR-3667-5p, hsa-miR-19b-3p, hsa-miR-25-3p, hsa-miR-432-5p, hsa-miR-4277, hsa-miR-513c-5p, hsa-miR-4728-5p, hsa-miR-3614-5p, hsa-miR-7111-3p, hsa-miR-6787-3p,
hsa-miR-5702, hsa-miR-548aq-3p, hsa-miR-7847-3p, hsa-miR-3192-5p, hsa-miR-216a-3p, hsa-miR-4667-3p, hsa-miR-3190-3p, hsa-miR-5088-5p, hsa-miR-616-5p, hsa-miR-4662a-5p, hsa-miR-6792-3p, hsa-miR-145-5p, hsa-miR-3678-3p, hsa-miR-133a-3p, hsa-miR-3132, hsa-miR-320a-3p, hsa-miR-3689b-3p, hsa-miR-6818-3p, hsa-miR-6733-3p, hsa-miR-16-1-3p, hsa-miR-181a-5p, hsa-miR-34b-3p, hsa-miR-6165, hsa-miR-4727-3p, hsa-miR-5699-3p,
hsa-miR-548aj-5p, hsa-miR-5699-5p, hsa-miR-7850-5p, hsa-miR-3909, hsa-let-7c-5p, hsa-miR-567, hsa-miR-3121-5p, hsa-miR-335-5p, hsa-miR-1236-3p, hsa-miR-128-3p, hsa-miR-4789-3p, hsa-miR-27a-5p, hsa-miR-373-3p, hsa-miR-16-5p, hsa-miR-6845-3p, hsa-miR-6861-5p, hsa-miR-20b-5p, hsa-miR-615-3p, hsa-miR-133b, hsa-miR-939-3p, hsa-miR-4478, hsa-miR-6890-3p, hsa-miR-5582-3p, hsa-miR-377-5p, hsa-miR-340-5p,
hsa-miR-6869-5p, hsa-miR-3187-5p, hsa-miR-4303, hsa-miR-5587-5p, hsa-let-7g-5p, hsa-miR-363-3p, hsa-miR-449c-5p, hsa-miR-2278, hsa-miR-1260a, hsa-miR-6077, hsa-miR-3978, hsa-miR-6512-3p, hsa-miR-887-5p, hsa-miR-4310, hsa-miR-593-3p, hsa-miR-8065, hsa-miR-4691-5p, hsa-miR-4793-3p, hsa-miR-30c-1-3p, hsa-miR-98-3p, hsa-miR-6732-3p, hsa-miR-1226-5p, hsa-miR-3975, hsa-miR-519d-3p, hsa-miR-5089-5p,
hsa-miR-4446-3p, hsa-miR-4768-3p, hsa-miR-6789-5p, hsa-miR-497-5p, hsa-miR-548g-5p, hsa-miR-500a-3p, hsa-let-7b-3p, hsa-miR-6779-5p, hsa-miR-6776-5p, hsa-miR-4516, hsa-miR-30c-2-3p, hsa-miR-3122, hsa-miR-6133, hsa-miR-15a-5p, hsa-miR-4510, hsa-miR-6499-3p, hsa-miR-4500, hsa-miR-548m, hsa-miR-519a-3p, hsa-miR-676-3p, hsa-miR-3681-3p, hsa-miR-8066, hsa-miR-7851-3p, hsa-miR-4433a-3p, hsa-miR-3609,
hsa-miR-3689d, hsa-miR-4714-3p, hsa-miR-4643, hsa-miR-7-5p, hsa-miR-302e, hsa-miR-9-5p, hsa-miR-103a-3p, hsa-miR-6860, hsa-miR-520c-3p, hsa-miR-488-3p, hsa-miR-107, hsa-miR-34a-5p, hsa-miR-6502-3p, hsa-miR-654-5p, hsa-miR-130b-3p, hsa-miR-6826-3p, hsa-miR-4722-5p, hsa-miR-544b, hsa-miR-5586-3p, hsa-miR-455-3p, hsa-miR-2909, hsa-miR-876-5p, hsa-miR-935, hsa-miR-153-5p, hsa-miR-34c-5p,
hsa-miR-3622b-3p, hsa-miR-3667-3p, hsa-miR-4427, hsa-miR-1260b, hsa-miR-8075, hsa-miR-548o-3p, hsa-miR-10a-5p, hsa-miR-3065-3p, hsa-miR-877-3p, hsa-miR-526b-5p, hsa-miR-548x-5p, hsa-miR-3913-5p, hsa-miR-4795-3p, hsa-miR-3924, hsa-miR-30b-3p, hsa-miR-3189-5p, hsa-miR-3942-3p, hsa-miR-532-3p, hsa-miR-5584-3p, hsa-miR-6129, hsa-miR-1256, hsa-miR-31-3p, hsa-let-7f-1-3p, hsa-miR-7703, hsa-miR-4697-3p,
hsa-miR-6795-3p, hsa-miR-452-3p, hsa-miR-548s, hsa-miR-197-5p, hsa-miR-520d-3p, hsa-miR-4314, hsa-miR-30a-3p, hsa-miR-526b-3p, hsa-miR-34b-5p, hsa-miR-2467-3p, hsa-miR-181a-2-3p, hsa-miR-455-5p, hsa-miR-7977, hsa-miR-4650-5p, hsa-miR-7160-5p, hsa-miR-4646-3p, hsa-miR-302c-3p, hsa-miR-124-3p, hsa-miR-100-5p, hsa-miR-4775, hsa-miR-375-3p, hsa-miR-5195-3p, hsa-miR-493-5p, hsa-miR-3126-5p, hsa-miR-6814-5p,
hsa-miR-1225-3p, hsa-miR-324-3p, hsa-miR-6884-5p, hsa-miR-142-3p, hsa-miR-892c-5p, hsa-miR-505-5p, hsa-miR-223-3p, hsa-miR-6771-5p, hsa-miR-216b-5p, hsa-miR-466, hsa-miR-383-3p, hsa-miR-8055, hsa-miR-4693-3p, hsa-miR-6808-5p, hsa-miR-30e-3p, hsa-miR-5100, hsa-miR-6887-3p, hsa-miR-4649-3p, hsa-miR-181d-5p, hsa-miR-3180-5p, hsa-miR-6720-5p, hsa-miR-514b-5p, hsa-miR-1-3p, hsa-miR-591, hsa-miR-4723-3p,
hsa-miR-302d-3p, hsa-miR-1290, hsa-miR-6751-3p, hsa-miR-4796-3p, hsa-miR-5687, hsa-miR-6074, hsa-miR-212-3p, hsa-miR-555, hsa-miR-4668-3p, hsa-miR-6876-5p, hsa-miR-6780a-3p, hsa-miR-367-3p, hsa-miR-6758-3p, hsa-miR-149-3p, hsa-miR-627-3p, hsa-miR-675-3p, hsa-miR-4756-3p, hsa-miR-6730-5p, hsa-miR-6811-3p, hsa-miR-6893-5p, hsa-miR-15b-5p, hsa-miR-4292, hsa-miR-6765-3p, hsa-miR-6506-5p, hsa-miR-302a-3p,
hsa-miR-3689c, hsa-miR-5589-5p, hsa-miR-186-5p, hsa-miR-6736-3p, hsa-miR-3190-5p, hsa-miR-371b-5p, hsa-miR-6515-3p, hsa-miR-4262, hsa-miR-3167, hsa-miR-580-3p, hsa-miR-500b-3p, hsa-miR-449b-5p, hsa-miR-32-5p, hsa-miR-3182, hsa-miR-548f-5p, hsa-miR-6746-5p, hsa-miR-4698, hsa-miR-155-5p, hsa-miR-4308, hsa-miR-4280, hsa-miR-4452, hsa-let-7i-5p, hsa-miR-4278, hsa-miR-6880-5p, hsa-miR-6785-5p,
hsa-miR-450a-1-3p, hsa-miR-6783-5p, hsa-miR-4683, hsa-miR-5186, hsa-miR-181b-5p, hsa-miR-512-3p, hsa-miR-141-5p, hsa-miR-6895-3p, hsa-miR-8064, hsa-miR-558, hsa-miR-3925-3p, hsa-miR-490-3p, hsa-miR-129-5p, hsa-miR-1910-3p, hsa-miR-10b-5p, hsa-miR-4659b-3p, hsa-miR-6134, hsa-miR-556-3p, hsa-miR-3927-3p, hsa-miR-2355-3p, hsa-miR-3617-3p, hsa-miR-6833-5p, hsa-miR-575, hsa-miR-130b-5p, hsa-miR-1277-5p,
hsa-miR-3161, hsa-miR-508-5p, hsa-miR-10b-3p, hsa-miR-890, hsa-miR-4676-5p, hsa-miR-548ae-3p, hsa-miR-3912-5p, hsa-miR-4657, hsa-miR-1285-3p, hsa-miR-196a-3p, hsa-miR-766-3p, hsa-miR-3646, hsa-miR-6769b-3p, hsa-miR-4755-3p, hsa-miR-548aj-3p, hsa-miR-1285-5p, hsa-miR-6806-5p, hsa-miR-6760-3p, hsa-miR-372-3p, hsa-miR-6831-5p, hsa-miR-1323, hsa-miR-1229-5p, hsa-miR-376a-2-5p, hsa-miR-548am-3p, hsa-miR-98-5p,
hsa-miR-4666a-3p, hsa-miR-3662, hsa-miR-3929, hsa-miR-6838-5p, hsa-miR-937-5p, hsa-miR-146b-5p, hsa-miR-190a-3p, hsa-miR-4684-5p, hsa-miR-142-5p, hsa-miR-6516-5p, hsa-miR-20a-5p, hsa-miR-3910, hsa-miR-302b-3p, hsa-miR-6127, hsa-miR-6875-5p, hsa-miR-5690, hsa-miR-1199-5p, hsa-miR-5680, hsa-miR-2276-5p, hsa-miR-4252, hsa-miR-6734-3p, hsa-miR-4659a-3p, hsa-miR-519b-3p, hsa-miR-6849-3p, hsa-miR-6780a-5p,
hsa-miR-6511a-5p, hsa-miR-5011-5p, hsa-miR-22-5p, hsa-miR-6811-5p, hsa-miR-612, hsa-miR-4778-3p, hsa-miR-6504-3p, hsa-miR-6824-5p, hsa-miR-6834-5p, hsa-miR-4421, hsa-miR-1292-3p, hsa-miR-6748-3p, hsa-miR-6851-5p, hsa-miR-519c-3p, hsa-miR-545-3p, hsa-miR-216a-5p, hsa-miR-548j-3p, hsa-miR-92b-3p, hsa-miR-620, hsa-miR-3149, hsa-miR-548au-3p, hsa-miR-183-3p, hsa-miR-106a-5p, hsa-miR-548ah-5p, hsa-miR-548x-3p,
hsa-miR-424-5p, hsa-miR-6852-3p, hsa-miR-3926, hsa-miR-3158-3p, hsa-miR-106b-5p, hsa-miR-5703, hsa-miR-1827, hsa-let-7a-5p, hsa-miR-6514-3p, hsa-miR-6511b-5p, hsa-miR-1228-5p, hsa-miR-599, hsa-miR-6799-5p, hsa-miR-6513-5p, hsa-miR-5189-5p, hsa-miR-125b-5p, hsa-let-7b-5p, hsa-miR-4468, hsa-miR-6881-3p, hsa-miR-4731-5p, hsa-miR-449a, hsa-miR-3622a-3p, hsa-miR-7854-3p, hsa-miR-3714, hsa-miR-7106-5p,
hsa-miR-222-5p, hsa-miR-520b-3p, hsa-let-7d-5p, hsa-miR-4469, hsa-miR-5094, hsa-miR-590-3p, hsa-miR-676-5p, hsa-miR-1224-3p, hsa-miR-3613-3p, hsa-miR-93-5p, hsa-miR-6788-5p, hsa-miR-381-3p, hsa-miR-545-5p, hsa-miR-26b-5p, hsa-let-7e-5p, hsa-miR-889-3p, hsa-miR-506-5p, hsa-miR-1250-3p, hsa-miR-30d-3p, hsa-miR-297, hsa-miR-7157-5p, hsa-miR-5590-3p, hsa-miR-2682-5p, hsa-miR-4476, hsa-miR-4536-5p,
hsa-miR-628-5p, hsa-miR-485-5p, hsa-miR-181c-5p, hsa-miR-4519, hsa-miR-6509-3p, hsa-miR-4434, hsa-let-7a-3p, hsa-miR-1247-3p, hsa-miR-541-3p, hsa-miR-339-5p
